Organism: Rattus norvegicus
Source: miEAA, GO Annotations indirect mature

microRNAs (17):
- rno-miR-101a-3p
- rno-miR-133a-5p
- rno-miR-143-3p
- rno-miR-181a-5p
- rno-miR-200a-3p
- rno-miR-200b-3p
- rno-miR-200c-3p
- rno-miR-21-5p
- rno-miR-25-3p
- rno-miR-29b-3p
- rno-miR-320-3p
- rno-miR-34a-3p
- rno-miR-378a-3p
- rno-miR-429
- rno-miR-7a-5p
- rno-miR-7b
- rno-miR-92b-3p

microRNA set: cellular response to transforming growth factor beta stimulus (GO:0071560)
